Organism: Mus musculus
Source: miEAA, GO Annotations indirect mature

microRNAs (1):
mmu-miR-376a-3p

microRNA set: PCNA complex (GO:0043626)
